Acute Cerebral Infarction
Homo sapiens, miEAA, HMDD precursor

microRNAs (10):
- hsa-mir-124-1
- hsa-mir-124-2
- hsa-mir-124-3
- hsa-mir-146a
- hsa-mir-149
- hsa-mir-196a-1
- hsa-mir-196a-2
- hsa-mir-21
- hsa-mir-210
- hsa-mir-491
